Enzyme inhibitor
Homo sapiens, Human Protein Atlas

Genes (69):
- CST1 (cystatin SN)
- CST6 (cystatin E/M)
- R3HDML (R3H domain containing like)
- A2ML1 (alpha-2-macroglobulin like 1)
- SERPINB2 (serpin family B member 2)
- PI16 (peptidase inhibitor 16)
- SPINK8 (serine peptidase inhibitor Kazal type 8 (putative))
- SPINT4 (serine peptidase inhibitor, Kunitz type 4)
- SPINK13 (serine peptidase inhibitor Kazal type 13)
- CST7 (cystatin F)
- WFDC5 (WAP four-disulfide core domain 5)
- ITIH6 (inter-alpha-trypsin inhibitor heavy chain family member 6)
- SPINT3 (serine peptidase inhibitor, Kunitz type 3)
- SERPINA11 (serpin family A member 11)
- WFDC12 (WAP four-disulfide core domain 12)
- SPINK1 (serine peptidase inhibitor Kazal type 1)
- WFDC6 (WAP four-disulfide core domain 6)
- CST4 (cystatin S)
- SERPINA12 (serpin family A member 12)
- SPINK9 (serine peptidase inhibitor Kazal type 9)
- CST9L (cystatin 9 like)
- SPINK7 (serine peptidase inhibitor Kazal type 7)
- ITIH2 (inter-alpha-trypsin inhibitor heavy chain 2)
- SERPINE3 (serpin family E member 3)
- WFDC13 (WAP four-disulfide core domain 13)
- WFDC1 (WAP four-disulfide core domain 1)
- TIMP3 (TIMP metallopeptidase inhibitor 3)
- EPPIN (epididymal peptidase inhibitor)
- TIMP4 (TIMP metallopeptidase inhibitor 4)
- CST2 (cystatin SA)
- SERPINE1 (serpin family E member 1)
- CST8 (cystatin 8)
- SPINK2 (serine peptidase inhibitor Kazal type 2)
- SPINT1 (serine peptidase inhibitor, Kunitz type 1)
- CST5 (cystatin D)
- SERPINI2 (serpin family I member 2)
- SPINK14 (serine peptidase inhibitor Kazal type 14 (putative))
- ITIH3 (inter-alpha-trypsin inhibitor heavy chain 3)
- SPOCK3 (SPARC (osteonectin), cwcv and kazal like domains proteoglycan 3)
- CSTL1 (cystatin like 1)
- SERPINB1 (serpin family B member 1)
- A2M (alpha-2-macroglobulin)
- TIMP2 (TIMP metallopeptidase inhibitor 2)
- CST11 (cystatin 11)
- SERPINI1 (serpin family I member 1)
- FETUB (fetuin B)
- SPINK4 (serine peptidase inhibitor Kazal type 4)
- WFDC3 (WAP four-disulfide core domain 3)
- PAPLN (papilin, proteoglycan like sulfated glycoprotein)
- WFDC10A (WAP four-disulfide core domain 10A)
- SERPINA4 (serpin family A member 4)
- SCGB1A1 (secretoglobin family 1A member 1)
- WFIKKN1 (WAP, follistatin/kazal, immunoglobulin, kunitz and netrin domain containing 1)
- SPINK5 (serine peptidase inhibitor Kazal type 5)
- SERPINA9 (serpin family A member 9)
- EPPIN-WFDC6 (EPPIN-WFDC6 readthrough)
- CST9 (cystatin 9)
- CST3 (cystatin C)
- ITIH1 (inter-alpha-trypsin inhibitor heavy chain 1)
- WFDC2 (WAP four-disulfide core domain 2)
- RARRES1 (retinoic acid receptor responder 1)
- CPAMD8 (C3 and PZP like alpha-2-macroglobulin domain containing 8)
- WFIKKN2 (WAP, follistatin/kazal, immunoglobulin, kunitz and netrin domain containing 2)
- PI3 (peptidase inhibitor 3)
- OPRPN (opiorphin prepropeptide)
- WFDC8 (WAP four-disulfide core domain 8)
- HMSD (histocompatibility minor serpin domain containing)
- SPINK6 (serine peptidase inhibitor Kazal type 6)
- PZP (PZP alpha-2-macroglobulin like)
